ubiquitin-dependent glycoprotein ERAD pathway
Schizosaccharomyces pombe, Gene Ontology annotations

An ERAD pathway whereby endoplasmic reticulum (ER)-resident glycoproteins are targeted for degradation. Includes differential processing of the glycoprotein sugar chains, retrotranslocation to the cytosol and degradation by the ubiquitin-proteasome pathway. A glycoprotein is a compound in which a carbohydrate component is covalently bound to a protein component.

Identifier: GO:0097466
Synonyms: ER-associated glycoprotein degradation; glycoprotein ERAD; gpERAD
Parent terms: is a glycoprotein catabolic process; is a ERAD pathway; is a response to glycoprotein
Aspect: biological process
Evidence codes: IMP mutant phenotype

Genes annotated directly (2):
- mns1 (mannosyl-oligosaccharide 1,2-alpha-mannosidase): involved in, IMP PMID:16079177
- mnl1 (alpha mannosidase Mnl1): involved in, IMP PMID:16079177
